Compounds and their targets, Probes & Drugs
Organism: Homo sapiens

NSC-356819: NQO2 (biochemical pActivity 5.75)
NSC-77833: NQO2 (biochemical pActivity 5.75)
PD181126: NQO2 (biochemical pActivity 5.77); CYP19A1 (biochemical pActivity 6.37)
NSC-356820: NQO2 (biochemical pActivity 5.85)
NSC-645812: NQO2 (biochemical pActivity 6.0)
DABIGATRAN ETHYL ESTER: NQO2 (biochemical pActivity 6.05)
NSC-645835: NQO2 (biochemical pActivity 6.16)
NSC-645831: NQO2 (biochemical pActivity 6.37)
NSC-645833: NQO2 (biochemical pActivity 6.51)
PD011637: NQO2 (biochemical pActivity 6.6)
Savolitinib: NQO2 (biochemical pActivity 6.69); MET (inhibitor; biochemical pActivity 8.3; cellular pActivity 8.52; drug target)
NSC-645836: NQO2 (biochemical pActivity 6.76)
NSC-645834: NQO2 (biochemical pActivity 6.77)
NSC-645808: NQO2 (biochemical pActivity 6.8); NQO1 (biochemical pActivity 5.0)
C-1311: NQO2 (biochemical pActivity 6.86); FLT3 (inhibitor; drug target)
NSC-660838: NQO2 (biochemical pActivity 7.0)
NQO2-IN-1: NQO2 (biochemical pActivity 7.02)
NSC-637991: NQO2 (biochemical pActivity 7.18)
NSC-637992: NQO2 (biochemical pActivity 7.54)
NSC-660839: NQO2 (biochemical pActivity 7.77)
NSC-637993: NQO2 (biochemical pActivity 8.05)
S29434: NQO2 (biochemical pActivity 8.3)
PD216770: NQO2 (cellular pActivity 7.55)
PD008715: NQO2 (cellular pActivity 9.52)
CARICOTAMIDE: NQO2 (inhibitor)
PD004624: NQO2 (inhibitor; biochemical pActivity 5.39); CYP19A1 (biochemical pActivity 6.02)
GSK711701A: NQO2 (inhibitor; biochemical pActivity 5.83)
GW459057A: NQO2 (inhibitor; biochemical pActivity 5.85); EPHB6 (inhibitor; biochemical pActivity 6.79); RAF1 (biochemical pActivity 7.0)
SKF-104365: NQO2 (inhibitor; biochemical pActivity 5.87); TGFBR1 (inhibitor; biochemical pActivity 6.27); HSPE1 (inhibitor; biochemical pActivity 6.83)
GSK1379760A: NQO2 (inhibitor; biochemical pActivity 5.99)
compound 10 [PMID: 18759424]: NR0B2 (binding agent; biochemical pActivity 6.3); PTPN11 (cellular pActivity 5.64)
PD003704: NR0B2 (biochemical pActivity 5.6); PTPN11 (cellular pActivity 5.68)
GSK4112: NR1D1 (agonist; biochemical pActivity 6.02; cellular pActivity 5.64); NR1H3 (biochemical pActivity 5.3)
SR-9011: NR1D1 (agonist; biochemical pActivity 6.1; cellular pActivity 6.1); NR1D2 (agonist; biochemical pActivity 6.25; cellular pActivity 5.88); NR1H3 (biochemical pActivity 4.89)
SR8278: NR1D1 (antagonist; biochemical pActivity 6.4; cellular pActivity 6.33)
ARN5187 trihydrochloride: NR1D1 (biochemical pActivity 4.52); NR1D2 (cellular pActivity 4.76)
GSK1362: NR1D1 (biochemical pActivity 6.82)
SR10067: NR1D1 (biochemical pActivity 6.85)
SR12418: NR1D1 (biochemical pActivity 7.17)
heme: NR1D2 (agonist; biochemical pActivity 6.45); NR1D1 (agonist)
